secretory granule
Macaca mulatta, Gene Ontology annotations

A small subcellular vesicle, surrounded by a membrane, that is formed from the Golgi apparatus and contains a highly concentrated protein destined for secretion. Secretory granules move towards the periphery of the cell and upon stimulation, their membranes fuse with the cell membrane, and their protein load is exteriorized. Processing of the contained protein may take place in secretory granules.

Identifier: GO:0030141
Parent terms: is a secretory vesicle; part of endomembrane system
Child terms with annotated genes: acrosomal vesicle (108); secretory granule membrane (76); dense core granule (28); platelet alpha granule (22); insulin-responsive compartment (5); Weibel-Palade body (4); secretory granule lumen (22); specific granule (18); azurophil granule (19); chromaffin granule (13); zymogen granule (12); lamellar body (14); platelet dense granule (4); cortical granule (6); tertiary granule (12); mucin granule (2); ficolin-1-rich granule (6)
Aspect: cellular component
Evidence codes: IBA biological aspect of ancestor; IEA electronic annotation; ISS sequence or structural similarity

Genes annotated directly (4):
- KIR2DS4 (killer cell immunoglobulin like receptor, two Ig domains and short cytoplasmic tail 4): located in, ISS
- PCSK1 (proprotein convertase subtilisin/kexin type 1): is active in, IEA
- PCSK2 (proprotein convertase subtilisin/kexin type 2): is active in, IEA
- SLC30A8 (solute carrier family 30 member 8): is active in, IEA | located in, IEA

Genes annotated directly: is active in, IBA | located in, IEA (6):
- PRSS58 (serine protease 58)
- STXBP1 (syntaxin binding protein 1)
- STXBP3 (syntaxin binding protein 3)
- LOC695594
- TMPRSS4 (transmembrane serine protease 4)
- LACRT (lacritin)

Genes annotated directly: located in, IEA (38):
PRSS37, RAB3D, WFS1, GHRHR, ELANE, BDNF, BRCA2, CRHBP, PLAT, SCG5, CHGA, CFP, SNX10, GARS1, FSTL4, SYPL1, VAMP7, SLC17A9, IGF1, LTF, CARTPT, TSPAN6, THBS1, STX3, ANGPTL6,
SLC30A5, VEGFA, CLCN3, CTSG, MPO, A0A5F7Z834, CBARP, PCSK1N, EXOC3L1, CLCA1, LOC114677048, CMA1, SYT1

Genes annotated directly: is active in, IBA (24):
AVP BPIFA2 EBAG9 F6W9V1 GAL KLK1 KLK10 KLK11 KLK12 KLK13 KLK14 KLK15 KLK3 KLK4 KLK5 KLK6 KLK8 KLK9 LOC698506 LOC719436 OXT RAB11FIP5 RAB27B TRH

Genes annotated directly: located in, IEA | is active in, IBA (6):
PTPRN2, SNAPIN, PTPRN, SCG2, CHGB, STXBP2

Further genes annotated to more specific terms (235):
A0A5F7Z9Q7 A0A5F8AN13 ABCA12 ABCA13 ABCA3 ABCC4 ABHD2 ACR ACRBP ACRV1 ACTL7A ACTL9 ACTN1 ACTN2 ACTRT1 ADAM8 ADRB1 ADRB2 AKAP3 ANXA11 ANXA3 ANXA4 ANXA7 APLP2 APOLD1
APP ASTL ATP6V0A2 ATP6V1E2 ATP8A1 ATP8B3 AZU1 CA4 CABS1 CACNA2D1 CALCR CALR CAMP CAPN11 CATSPER3 CATSPER4 CAV2 CCDC136 CCDC62 CD46 CFAP65 CLU CRACR2A CTSH CUZD1
CXADR CXCR1 CXCR2 CYB561 CYLC1 DBH DCST1 DKKL1 DLD DNAJC5 DNASE1 DNM1 DPEP3 DVL1 DYNLT4 ECE1 ECRG4 ENKUR EQTN F5 F6V1S9 F7EYA0 F8 FGB FGG
FUCA1 FUCA2 GNAI2 GNS GOLGA1 GZMM HEXA HEXB HPS4 HSP90AA1 HSP90AB1 HYAL3 ICA1 ICA1L IFT20 IL4I1 IQCF1 IQCF2 IQCF5 IQGAP1 IQGAP2 IQUB ITGAD ITGAL ITPR1
ITPR2 IZUMO1 KNL1 KRTDAP LAMP1 LAMP2 LOC114674079 LOC701715 LOC706747 LOC717517 LOC719235 LOC720054 LRGUK LY6K LYZL4 LYZL6 MMRN1 MORN3 MOXD1 MROH2B MYH11 MYH9 NCF2 NPY OLFM4
ORM1 OSBP2 P2RX2 PADI6 PATE4 PCSK4 PDYN PENK PKDREJ PLA1A PLCB2 PLCZ1 PNLIPRP2 POMT1 PPFIA3 PRKACA RAB10 RAB14 RAB26 RAB2A RAB2B RAB3A RAB44 RAB4A RAB4B
RACGAP1 RAP1A RAP1B RCBTB2 SCAMP1 SCG3 SCNN1A SELP SEMG2 SEPTIN12 SEPTIN14 SERPINE2 SERPINI1 SFTPA1 SFTPB SFTPC SIGLEC5 SLC11A1 SLC2A4 SLC30A2 SLC9A8 SLIRP SNAP23 SNAP25 SNCA
SPACA1 SPACA3 SPACA4 SPACA5 SPACA7 SPACA9 SPAG17 SPAM1 SPARC SPATA1 SPATA16 SPESP1 SPINK2 SPINK5 SPINLW1 SPX SRI STK31 STX7 STXBP5L SYCN SYT13 SYT2 SYT5 SYT8
SYT9 TBC1D21 TCIRG1 TCP1 TCP11 TEKT3 TGFB1 TGFB2 TGFB3 THBS2 TMED10 TMEM184A TMEM190 TMEM210 TMEM63B TMEM95 TMPRSS12 TREML1 TRIM36 TRIP11 TSSK2 TSSK4 TUBA8 TXNDC8 UNC13D
USP8 VAMP1 VAMP8 VDAC2 VPS13A VPS13B VPS13C VWF ZPBP ZPBP2
